Organism: Homo sapiens
Source: Rat Genome Database disease ontology annotations
Evidence codes: IAGP association of genotype and phenotype

Genes annotated directly (4):
- ACO2 (aconitase 2): IAGP from ClinVar PMID:25741868
- HMBS (hydroxymethylbilane synthase): IAGP from ClinVar PMID:10657149; IAGP from ClinVar PMID:11013452; IAGP from ClinVar PMID:25741868
- PPOX (protoporphyrinogen oxidase): IAGP from ClinVar PMID:28492532
- ABCB6 (ATP binding cassette subfamily B member 6 (LAN blood group)): IAGP from ClinVar PMID:25741868; IAGP from ClinVar PMID:28492532

Further genes annotated to more specific terms (16):
- UROD (uroporphyrinogen decarboxylase)
- ALAD (aminolevulinate dehydratase)
- BTC (betacellulin)
- CYP1A2 (cytochrome P450 family 1 subfamily A member 2)
- G6PD (glucose-6-phosphate dehydrogenase)
- FECH (ferrochelatase)
- GSTM1 (glutathione S-transferase mu 1)
- CLPX (caseinolytic mitochondrial matrix peptidase chaperone subunit X)
- AREG (amphiregulin)
- EREG (epiregulin)
- CYP1A1 (cytochrome P450 family 1 subfamily A member 1)
- ALAS2 (5'-aminolevulinate synthase 2)
- ABCG2 (ATP binding cassette subfamily G member 2 (JR blood group))
- HFE (homeostatic iron regulator)
- NDC1 (NDC1 transmembrane nucleoporin)
- CPOX (coproporphyrinogen oxidase)

Disease: acute porphyria
A porphyria that has symptom abdominal pain, has symptom neuropathy, has symptom autonomic instability and has symptom psychosis.
Identifier: DOID:3133
Synonyms: acute porphyrias; hepatic porphyria
Parent terms: is a porphyria
Child terms with annotated genes: hereditary coproporphyria (3); erythropoietic protoporphyria (8); porphyria cutanea tarda (7); acute intermittent porphyria (5); variegate porphyria (3); hepatoerythropoietic porphyria (1); ALAD-Deficiency Porphyria (2)
